ketone catabolic process
Drosophila melanogaster, Gene Ontology annotations

The chemical reactions and pathways resulting in the breakdown of ketones, a class of organic compounds that contain the carbonyl group, CO, and in which the carbonyl group is bonded only to carbon atoms. The general formula for a ketone is RCOR, where R and R are alkyl or aryl groups.

Identifier: GO:0042182
Synonyms: ketone breakdown; ketone catabolism; ketone degradation
Parent terms: is a ketone metabolic process; is a small molecule catabolic process
Child terms with annotated genes: ecdysteroid catabolic process (1); methylglyoxal catabolic process (3)
Aspect: biological process
Evidence codes: ISS sequence or structural similarity; NAS non-traceable author statement

Genes annotated directly (2):
- CG8888 (uncharacterized protein): involved in, ISS
- SCOT (Succinyl-CoA:3-ketoacid CoA transferase): involved in, NAS PMID:39824470

Further genes annotated to more specific terms (4):
Cyp18a1 DJ-1alpha Glo1 tzn
